# nifedipine

Organism: Homo sapiens
Source: DSigDB
Evidence: approved drug, PubChem bioassay activity

Targets (57):
- ABHD5 (abhydrolase domain containing 5, lysophosphatidic acid acyltransferase): IC50 7.133 uM; IC50 9.619 uM
- ADORA1 (adenosine A1 receptor): IC50 7.701 uM
- ADORA2A (adenosine A2a receptor): Ki 22.2 uM
- ADORA3 (adenosine A3 receptor): IC50 7.214 uM; Ki 8.29 uM
- AHR (aryl hydrocarbon receptor): AhR Potency (uM) 3.0669 uM; AhR Potency (uM) 9.80846 uM
- ALDH1A1 (aldehyde dehydrogenase 1 family member A1): Potency 8.9125 uM; Potency 15.8489 uM
- AR (androgen receptor): Potency 54.5381 uM; Potency 55.0284 uM
- ATAD5 (ATPase family AAA domain containing 5): Potency 10.3225 uM; Potency 18.3489 uM
- ATXN2 (ataxin 2): Potency 11.2202 uM; Potency 28.1838 uM
- BARD1 (BRCA1 associated RING domain 1)
- BAZ2B (bromodomain adjacent to zinc finger domain 2B): Potency 39.8107 uM
- BRCA1 (BRCA1 DNA repair associated)
- CACNA1B (calcium voltage-gated channel subunit alpha1 B): IC50 1.12 uM; IC50 10.1 uM
- CACNA1C (calcium voltage-gated channel subunit alpha1 C)
- CACNA1D (calcium voltage-gated channel subunit alpha1 D)
- CACNA1F (calcium voltage-gated channel subunit alpha1 F)
- CACNA1S (calcium voltage-gated channel subunit alpha1 S)
- CBX1 (chromobox 1): Potency 35.4813 uM
- CCR2 (C-C motif chemokine receptor 2): IC50 2.191 uM
- CTBP1 (C-terminal binding protein 1): Potency 10.6928 uM
- CYP19A1 (cytochrome P450 family 19 subfamily A member 1): Potency 68.6594 uM
- CYP1A2 (cytochrome P450 family 1 subfamily A member 2): IC50 0.3 uM
- CYP2C19 (cytochrome P450 family 2 subfamily C member 19): Potency 15.8489 uM
- CYP2C9 (cytochrome P450 family 2 subfamily C member 9)
- CYP2D6 (cytochrome P450 family 2 subfamily D member 6 (gene/pseudogene))
- CYP3A4 (cytochrome P450 family 3 subfamily A member 4): IC50 10.0 uM; Potency 10.0 uM; IC50 11.0 uM; Potency 12.5893 uM
- DRD1 (dopamine receptor D1): Potency 2.5928 uM
- DRD3 (dopamine receptor D3)
- GAPDH (glyceraldehyde-3-phosphate dehydrogenase)
- GMNN (geminin DNA replication inhibitor): Potency 12.5893 uM
- GSR (glutathione-disulfide reductase): Ki 17.4 uM; IC50 23.4 uM
- HIF1A (hypoxia inducible factor 1 subunit alpha): Potency 0.5012 uM; Potency 1.0 uM
- HPGD (15-hydroxyprostaglandin dehydrogenase): Potency 11.2202 uM
- HTR2C (5-hydroxytryptamine receptor 2C): IC50 18.273 uM
- KCNA5 (potassium voltage-gated channel subfamily A member 5): IC50 6.1 uM
- KCNJ1 (potassium inwardly rectifying channel subfamily J member 1)
- MAPK1 (mitogen-activated protein kinase 1): Potency 25.1189 uM
- MAPT (microtubule associated protein tau): Potency 3.5481 uM; Potency 3.9811 uM; Potency 4.4668 uM; Potency 7.9433 uM
- MDM2 (MDM2 proto-oncogene)
- MDM4 (MDM4 regulator of p53)
- MPHOSPH8 (M-phase phosphoprotein 8): Potency 39.8107 uM
- MPI (mannose phosphate isomerase)
- NFE2L2 (NFE2 like bZIP transcription factor 2): Potency 12.9953 uM
- NFKB1 (nuclear factor kappa B subunit 1): Potency 11.2202 uM
- NR1H4 (nuclear receptor subfamily 1 group H member 4)
- NR1I2 (nuclear receptor subfamily 1 group I member 2)
- NR3C1 (nuclear receptor subfamily 3 group C member 1): Potency 10.6822 uM; Potency 27.5795 uM; Potency 31.6228 uM
- PIP4K2A (phosphatidylinositol-5-phosphate 4-kinase type 2 alpha)
- PLIN1 (perilipin 1): IC50 9.619 uM
- PLIN5 (perilipin 5): IC50 7.133 uM
- PRKN (parkin RBR E3 ubiquitin protein ligase): Potency 23.1093 uM
- RGS4 (regulator of G protein signaling 4): Potency 2.1192 uM
- RORC (RAR related orphan receptor C): Potency 66.8242 uM
- SLC12A5 (solute carrier family 12 member 5)
- TBXAS1 (thromboxane A synthase 1): IC50 18.594 uM
- TDP1 (tyrosyl-DNA phosphodiesterase 1): Potency 2.5929 uM; Potency 5.1735 uM; Potency 7.0795 uM; Potency 9.2 uM
- VDR (vitamin D receptor): Potency 3.1623 uM; Potency 3.5481 uM; Potency 3.9811 uM; Potency 5.6234 uM
